# retinitis pigmentosa 93

Organism: Danio rerio
Source: Alliance of Genome Resources disease annotations
Evidence codes: IEA electronic annotation

A retinitis pigmentosa characterized by mild to moderate rod-cone dystrophy with onset in the second or third decade of life. Patients have constricted visual fields with macular sparing and show mildly reduced visual acuity with mild to high myopia that has material basis in compound heterozygous mutation in the CC2D2A gene on chromosome 4p15.

Associated genes (1):
- cc2d2a (coiled-coil and C2 domain containing 2A): implicated via orthology, IEA based on CC2D2A (Hsa)

Identifier: DOID:0061105
Synonyms: RP93
Parent terms: is a autosomal recessive disease; is a retinitis pigmentosa
